Organism: Homo sapiens
Source: miEAA, GO Annotations mature

microRNAs (4):
- hsa-miR-100-5p
- hsa-miR-15b-5p
- hsa-miR-221-3p
- hsa-miR-26a-5p

microRNA set: negative regulation of vascular associated smooth muscle cell differentiation (GO:1905064)
